# PITX2 (paired like homeodomain 2)

Organism: Homo sapiens
Source: ChEA3 tissue library, ovary
Content: genes co-expressed with the factor in samples of this tissue

Co-expressed genes (300):
RP11-433O3.1 HNRNPA1P19 HMGB1P12 GLYATL3 CDX2 LY6G6D RPS6P16 RP11-43A1.1 DEFA6 RP11-160N1.11 RP11-230C9.1 DAMA-236L13.19 RP11-68D16.1 RP11-535N6.2 ATG4AP1 AP000275.64 RP11-123C5.5 DDC RP11-701B6.1 RP11-319C21.1 PRMT5P1 RP11-432I13.5 RP11-680G24.1 CHCHD2P5 AC004837.3
GAPDHP67 OR7D1P RP4-682E18.1 RP11-169D4.3 AC024937.2 MTND4P11 APOBEC1 RPL30P4 RP11-116B19.2 RP11-626A5.2 HMGB1P31 ALG3P1 RP11-807E13.2 MCRIP2P1 RP11-383G10.3 ZNF971P PCDH8P1 PHGR1 AIFM1P1 CH17-248H7.3 SUMO2P3 PDCD5P2 PHB1P14 RPL21P17 CYCSP38
SSMEM1 RFKP2 AC004004.2 RP11-504G3.4 RP1-138B7.4 GAPDHP42 PRH1 PCOTH TRIM60P17 RP1-128O3.5 RP11-111F5.6 RPL21P121 RP5-1061H20.3 RP11-83M16.1 USP9YP4 AC004938.5 APOOP4 AC006539.2 AC009965.1 RPL7P26 RPL7AP65 MYO1A RPL21P103 RP11-1099M24.8 EIF4A2P4
AC074121.4 TMEM238L EPS8L3 OLFM4 OR7D4 UBE2V2P2 RP11-552E4.3 CMB9-14B22.1 EIF4E2P2 DUX4L4 RP11-368M16.7 RSL24D1P4 OR5AN1 AC005077.5 PARP4P3 RPS12P18 GPA33 RP1-273G13.2 RP1-49C23.1 PEBP1P2 RP11-726G23.12 RP11-546B8.5 RP11-1212A22.7 RP11-366L18.1 RP11-378J18.6
DUX4L28 RP11-262D11.2 INSL3 SFTPC RPS15AP38 SFTPA1 RP13-580B18.1 NACAP6 RPS15AP24 NACAP5 CYP2S1 HSPE1P6 CLRN3 RP1-177A13.1 TRMT61B RP11-416L21.1 FAM3D MTCO1P42 DPEP1 CTD-2515H24.1 RP11-681N23.1 LGALS4 CTC-505O3.1 RP11-156F23.2 FAM238B
TXNP4 KB-226F1.4 RP11-445N18.3 C8orf74 RP11-26H16.1 RP11-719K4.3 RP11-734J24.1 EEF1E1-BLOC1S5 RP11-27M5.1 RPL12P36 KRT18P46 CCT5P1 ARL6IP1P3 AB019441.29 AC013262.1 RPL13AP23 HMGB1P9 GMCL2 RPL7P45 SMIM24 RP11-405A12.1 RP11-73B2.6 HSPE1P2 ARPC3P5 RP11-164A6.1
PFN1P11 RPL37P1 CTD-2290P7.1 RP11-400K9.1 SPDYE17 CTD-2224J9.8 RP11-366M4.1 TPT1P14 VTI1BP2 KRT8P36 RP11-112N19.2 RP11-216M21.9 AC005019.2 EEF1A1P21 PPIAP6 RP11-407P18.1 RP11-84H6.1 CATSPERQ RP11-240E2.2 AC104634.3 RP5-878I13.1 RP11-301G23.1 NPIPB7 ATF4P4 STX19
RPL21P116 RPL23AP78 KRT18P49 RP1-303A1.1 RP11-603K19.1 VTI1BP1 PPIAP33 CH17-39B16.1 RP11-200A13.2 CES2 RP11-432I13.6 PABPC5 PPIAP19 RP11-254G11.1 RPL7P38 RPL23AP15 HNRNPCP4 VIL1 RP11-321A17.3 SERGEF PRH1-PRR4 FRMD1 BANF1P2 IGHVII-28-2 RPS20P2
AC021016.7 AC007041.2 RPL3P10 RP1-7G5.5 LY6G6F RPL23AP18 RPS4XP11 PSMD4P1 AHCYP4 RP11-385J1.3 AP000281.1 C11orf40 UQCRBP1 RPL7P32 RPS4XP7 CAMKMT CTD-2183H9.3 RP11-662B19.1 RP11-336N8.3 RP11-30K9.1 MBLAC1 AC097711.1 KRT18P48 AC068533.7 RP11-151F5.2
RP11-436H11.1 AP000347.4 CXorf66 RP11-16F15.2 MESP2 AC018463.5 MEP1A CTD-2244C20.1 DUXA NPM1P5 RPL30P7 AC010468.1 PPIAP11 EEF1B2P2 RP11-522B15.6 GPR15LG KRT18P66 DNAJC5G RP11-203F10.6 PHF24 GPR75-ASB3 RP11-490K7.1 HMGCS2 RPS6P22 GPR32
THAP10 RP11-317B17.3 CTD-2538A21.1 SLC6A4 RP11-329A14.1 RPL21P11 PPIAP16 RP4-669L17.8 PLEKHA3P1 PRSS3 ENPP6 BSND NYAP2 HNRNPA1P26 RP11-429P3.2 SLC18A2 H3P44 VN1R2 RP11-466F5.4 CTC-398G3.6 PPP1R14D CDCA7 RP3-507I15.1 PIWIL1 RP11-219G10.1
TFF3 XXBAC-B444P24.10 AADACL3 TIMCCP1 LYPD8 RP11-137J7.3 TCP1P1 CLCN1 RP11-12D5.5 APOOP5 FOXA3 RPL27AP PSPHP1 RP11-64D22.1 RP11-255M6.1 ERN2 CLLU1 PBOV1 RPL5P34 CTB-47B8.1 CA5BP1 GNL2P1 RPL21P65 RP1-101G11.2 CTD-2561J22.2
